Relations of Homo sapiens DUOXA1 in curated interaction databases, through Pathway Commons

DUOXA1 interacts with LYN (BioGRID) [PMID 23503679]; PSMD14 (BioGRID) [PMID 30745168].
DUOXA1 is affected by FAD(3-) (IntAct) [PMID 14681455, 25761904, 32929281, 33420071]; calcium(2+) (IntAct) [PMID 14681455, 25761904, 32929281, 33420071]; heme (IntAct) [PMID 14681455, 25761904, 32929281, 33420071].
DUOXA1 is in a complex with DUOX1 (IntAct) [PMID 14681455, 25761904, 32929281, 33420071].